Organism: Arabidopsis thaliana
Source: AGRIS AtRegNet

Confirmed direct targets, PMID 25533953 (1):
- PHV (Homeobox-leucine zipper family protein / lipid-binding START domain-containing protein)

Transcription factor: IAA10 (AT1G04100)
